Proto-oncogene c-Ros (ROS1)
Therapeutic Target Database, successful target

Gene: ROS1
Synonyms: c-Ros receptor tyrosine kinase; Receptor tyrosine kinase c-ros oncogene 1; ROS; Proto-oncogene tyrosine-protein kinase ROS; Proto-oncogene c-Ros-1; MCF3
Class: Kinase
EC number: EC 2.7.10.1
Function: Orphan receptor tyrosine kinase (RTK) that plays a role in epithelial cell differentiation and regionalization of the proximal epididymal epithelium. May activate several downstream signaling pathways related to cell differentiation, proliferation, growth and survival including the PI3 kinase-mTOR signaling pathway. Mediates the phosphorylation of PTPN11, an activator of this pathway. May also phosphorylate and activate the transcription factor STAT3 to control anchorage-independent cell growth. Mediates the phosphorylation and the activation of VAV3, a guanine nucleotide exchange factor regulating cell morphology. May activate other downstream signaling proteins including AKT1, MAPK1, MAPK3, IRS1 and PLCG2.

Drugs by highest clinical status
Approved: Repotrectinib (inhibitor); Lorlatinib (inhibitor); Crizotinib (modulator); Entrectinib (inhibitor)
Phase 2: AB-106
Phase 1: DS-6051 (inhibitor)
Patented: Imidazo[1,2-b]pyridazine derivative 2 (inhibitor); Imidazo[1,2-b]pyridazine derivative 3 (inhibitor); PMID28270010-Compound-Figure21-b (inhibitor); Imidazo[1,2-b]pyridazine derivative 1 (inhibitor); Carboxamide derivative 4 (inhibitor)
Investigative: PMID24432909C8e (inhibitor)
